GO term: TORC2 complex disassembly
Species: Mus musculus
Database: Gene Ontology annotations
Description: The disaggregation of a TORC2 complex into its constituent components.
Identifier: GO:1905670
Synonyms: rapamycin and nutrient-insensitive TOR complex disassembly; TOR complex 2 disassembly; TORC 2 complex disassembly; TORC2 disassembly
Parent terms: is a protein-containing complex disassembly
Aspect: biological process
Evidence codes: IDA direct assay; IEA electronic annotation; ISO sequence orthology

Genes annotated directly (1):
- Traf2 (TNF receptor-associated factor 2): involved in, IDA PMID:28489822; IEA; ISO
